# M15.51 Protein synthesis

Organism: Homo sapiens
Source: BloodGen3 blood transcription modules
Method: co-expression across 16 blood transcriptome conditions

Genes (26):
LOC440055, LOC441775, NDUFB8, RPL21, SEPTIN9, EIF4A2, RPLP0, ETS1, HLA-DPA1, RPL26, EDF1, ERP29, RPL23, SPCS1, DYNLL1, SNHG29, H4C3, S100A10, HSPA8, FOXO3, LOC388654, FXYD5, YBX1, LOC652624, MAP3K7CL,
HCST

Module aggregate: A1
